thyroxine 5'-deiodinase activity (GO:0004800)
Homo sapiens, miEAA, GO Annotations indirect mature

microRNAs (24):
- hsa-miR-1257
- hsa-miR-130b-5p
- hsa-miR-224-5p
- hsa-miR-3124-3p
- hsa-miR-335-5p
- hsa-miR-3685
- hsa-miR-383-5p
- hsa-miR-384
- hsa-miR-4282
- hsa-miR-4453
- hsa-miR-4538
- hsa-miR-4727-5p
- hsa-miR-5001-3p
- hsa-miR-5009-3p
- hsa-miR-5193
- hsa-miR-544a
- hsa-miR-548e-5p
- hsa-miR-5571-3p
- hsa-miR-6738-3p
- hsa-miR-6778-3p
- hsa-miR-6791-3p
- hsa-miR-6829-3p
- hsa-miR-6836-3p
- hsa-miR-7975
